SRSF4
Homo sapiens, Enrichr library huMAP

Set type: proteins that physically interact with the named protein or belong to its complex
Resource: http://proteincomplexes.org/

Genes (9):
- SRSF5 (serine and arginine rich splicing factor 5)
- PRPF40A (pre-mRNA processing factor 40A)
- CDC73 (cell division cycle 73)
- SRSF11 (serine and arginine rich splicing factor 11)
- RBM39 (RNA binding motif protein 39)
- PRPF8 (pre-mRNA processing factor 8)
- PRP4K (pre-mRNA processing factor kinase PRP4K)
- DDX46 (DEAD-box helicase 46)
- SRSF6 (serine and arginine rich splicing factor 6)
